Parietal cells
Mus musculus, PanglaoDB

Organ: GI tract
Germ layer: Endoderm

Canonical markers (1):
Hip1r

Other markers (12):
Aqp4, Asap3, Atp4b, Bmi1, Hamp, Hdc, Kcne2, Kcnq1, Podxl, Ptch1, Shh, Slc12a6
